negative regulation of chondrocyte differentiation
Homo sapiens, Harmonizome dataset GO Biological Process Annotations 2025

Any process that stops, prevents, or reduces the frequency, rate or extent of chondrocyte differentiation. (Gene Ontology, GO_0032331)

Link: http://amigo.geneontology.org/amigo/term/GO:0032331
Set type: biological process
Association: gene-biological process associations from curated gene annotations
Measurement: association by literature curation

Genes (16):
ADAMTS12, SOX9, EFEMP1, NKX3-2, GDF5, RFLNB, GREM1, RFLNA, CHADL, PTPN11, NR5A2, SNAI2, PTHLH, TGFBR1, ADAMTS7, WNT9A
